# PD090623

Organism: Homo sapiens
Source: Probes & Drugs

Targets (4):
- OPRK1 (opioid receptor kappa 1): cellular pActivity 6.86
- OPRL1 (opioid related nociceptin receptor 1): cellular pActivity 9.3
- OPRM1 (opioid receptor mu 1): cellular pActivity 7.18
- OPRD1 (opioid receptor delta 1): cellular pActivity 5.4
